Organism: Homo sapiens
Source: Orphanet rare diseases and associated genes

Associated genes (13):
- PEX12 (peroxisomal biogenesis factor 12): disease-causing germline mutation(s)
- PEX26 (peroxisomal biogenesis factor 26): disease-causing germline mutation(s)
- PEX19 (peroxisomal biogenesis factor 19): disease-causing germline mutation(s)
- PEX10 (peroxisomal biogenesis factor 10): disease-causing germline mutation(s)
- PEX13 (peroxisomal biogenesis factor 13): disease-causing germline mutation(s)
- PEX14 (peroxisomal biogenesis factor 14): disease-causing germline mutation(s)
- PEX11B (peroxisomal biogenesis factor 11 beta): disease-causing germline mutation(s)
- PEX5 (peroxisomal biogenesis factor 5): disease-causing germline mutation(s)
- PEX3 (peroxisomal biogenesis factor 3): disease-causing germline mutation(s)
- PEX6 (peroxisomal biogenesis factor 6): disease-causing germline mutation(s)
- PEX16 (peroxisomal biogenesis factor 16): disease-causing germline mutation(s)
- PEX1 (peroxisomal biogenesis factor 1): disease-causing germline mutation(s)
- PEX2 (peroxisomal biogenesis factor 2): disease-causing germline mutation(s)

Disease: Infantile Refsum disease
Infantile Refsum disease (IRD) is the mildest variant of the peroxisome biogenesis disorders, Zellweger syndrome spectrum (PBD- ZSS), characterized by hypotonia, retinitis pigmentosa, developmental delay, sensorineural hearing loss and liver dysfunction. Phenotypic overlap is seen between IRD and neonatal adrenoleukodystrophy (NALD).
Identifier: ORPHA:772
Parent terms: is a Developmental anomaly of metabolic origin; is a Peroxisome biogenesis disorder; is a Autosomal recessive metabolic cerebellar ataxia; is a Peroxisomal disease with epilepsy
